Familial Psoriasis
Homo sapiens, Harmonizome dataset DisGeNET Gene-Disease Associations

Link: https://www.disgenet.org/browser/0/1/0/C1304140
Set type: disease
Association: gene-disease associations curated from genetic association studies
Measurement: genetic association by data aggregation from genome-wide association and other genetic association studies

Genes (13):
- CARD10 (caspase recruitment domain family member 10)
- CARD14 (caspase recruitment domain family member 14)
- HLA-B (major histocompatibility complex, class I, B)
- HLA-C (major histocompatibility complex, class I, C)
- HLA-DQA1 (major histocompatibility complex, class II, DQ alpha 1)
- HLA-DRB1 (major histocompatibility complex, class II, DR beta 1)
- IL10 (interleukin 10)
- LCE3B (late cornified envelope 3B)
- LCE3C (late cornified envelope 3C)
- OR2AG1 (olfactory receptor family 2 subfamily AG member 1)
- RBM45 (RNA binding motif protein 45)
- S100A7 (S100 calcium binding protein A7)
- VDR (vitamin D receptor)
